Gene list: ES8
Species: Homo sapiens
Database: Enrichr library DepMap WG CRISPR Screens Sanger CellLines 2019
Set type: genes whose CRISPR knockout reduces the fitness of a cancer cell line
Resource: https://depmap.org/

Genes (245):
CENPT, RTEL1, CDIPT, CDK12, XRCC2, SUGT1, ELP6, USP36, SELENOK, GJA1, C6orf89, MTFMT, DSTN, DHX35, MPPE1, SUCLA2, MBTPS2, FLI1, MYBL2, NAE1, RPN1, ZC3H13, ZNF69, SKAP2, GTF2H4,
CHTF8, PCDH11X, MED19, SCGB1C1, NOTCH2NLA, PFN1, TDG, RPAIN, ERGIC2, SKA3, TEFM, ZNHIT6, MCPH1, TAGLN2, XRCC3, TAMM41, AGL, GABPB1, PAXBP1, HSPD1, IGF1R, COX7C, ARFRP1, CFL1, YWHAE,
LAGE3, LCE2B, MNAT1, CDAN1, POLR2M, MED29, DPCD, SOCS5, RAD9B, KRTAP5-8, DCLRE1A, FMC1-LUC7L2, ISY1-RAB43, RNF168, UBE2S, WAPL, YPEL1, PRRC1, CRIPTO, PPIL1, TOMM20, ETFRF1, TAS2R19, UBE2N, DDX55,
FAR2, CHCHD3, MT1B, SSX3, VTI1B, ZNF98, NUMA1, IPO7, COX20, MMS19, YTHDF2, PGK1, PRAMEF7, PNKP, VCX, STAG1, MRPS11, DCTN4, PPP1R15B, F9, MRPL51, TIMM29, TSEN15, FTSJ3, TMSB4Y,
IL9R, VCX2, LENG1, H2AZ1, TPI1, GLRX3, EXOC2, DEFB114, SEL1L, STIL, TCERG1, PDE6H, PRDX3, EAPP, TRA2B, ZNF519, SART1, BAK1, CDK4, TIMM22, RPRD1B, BORA, CDCA5, HMGN5, C5orf15,
SUMO2, NELFA, CTAGE9, WAC, NDUFAB1, ACTR1A, REV3L, GPATCH1, ATP5F1C, NXF2, SREK1, RMND1, IFNL2, MRPL10, UBA5, GAPDH, FNTB, MOB4, ARMC5, H2BC5, NSMCE3, NDOR1, TELO2, SNAP23, C19orf53,
BOLA3, DDX42, INTS12, TCEAL7, WDR83, VRK1, EEF1G, RANBP1, TRIM48, ATP5PD, RWDD4, GTF3C5, WDR55, CUL2, PSMC5, DIS3, SUMO1, DEFB125, PPIE, HYDIN, FBLIM1, SASS6, ORC5, UTP23, CMTR1,
SLC25A26, HSCB, NOP2, SLC25A38, PPP1R14B, TAF8, GTF3C3, MRPL16, INTS5, GNB1L, NUP58, CD8B, TTF1, FAM204A, DOHH, ODF1, UBA3, PPP1CA, FCGR1A, RNF8, SMS, GPX4, VCF2, ZNF141, CXCL11,
MPHOSPH6, PRP4K, TBP, POTED, ASH2L, DEFB4A, FEN1, TMEM230, TTC4, TRAIP, RTCB, TTF2, NELFE, SRP72, PDSS1, CAPZA2, GPI, PTMS, TDP2, ACIN1, RAP1B, DNAJC19, E4F1, GTF3C4, NOP9,
MEAF6, DNAJC9, STK3, C9orf78, CDIN1, MED26, AP1S2, DHX33, RAD51D, TRAM1L1, DDX51, TMEM258, NOC4L, RCN1, SARNP, ZNF705D, RPN2, NUDCD3, MIS18BP1, CENPQ
